# Astrocytes, Brain

Organism: Macaca mulatta
Source: singleCellBase
Tissue: Brain

Markers, PMID 32424074 (31):
- MT1F
- PTPRZ1 (protein tyrosine phosphatase receptor type Z1)
- RELN (reelin)
- NDRG2 (NDRG family member 2)
- ADGRV1 (adhesion G protein-coupled receptor V1)
- CLU (clusterin)
- LGI4 (leucine rich repeat LGI family member 4)
- ATP1A4 (ATPase Na+/K+ transporting subunit alpha 4)
- PCP4 (Purkinje cell protein 4)
- SLC17A7 (solute carrier family 17 member 7)
- TIAM1 (TIAM Rac1 associated GEF 1)
- FGFR3 (fibroblast growth factor receptor 3)
- PDGFRA (platelet derived growth factor receptor alpha)
- MT3 (metallothionein 3)
- EMX2 (empty spiracles homeobox 2)
- NEUROD1 (neuronal differentiation 1)
- COL5A3 (collagen type V alpha 3 chain)
- GFAP (glial fibrillary acidic protein)
- MBP (myelin basic protein)
- GJA1 (gap junction protein alpha 1)
- AGT (angiotensinogen)
- HES1 (hes family bHLH transcription factor 1)
- MAMU-DRA (major histocompatibility complex, class II, DR alpha)
- CST3 (cystatin C)
- RGCC (regulator of cell cycle)
- APOE (apolipoprotein E)
- AQP4 (aquaporin 4)
- SLC1A3 (solute carrier family 1 member 3)
- SLC1A2 (solute carrier family 1 member 2)
- SPARCL1 (SPARC like 1)
- SOX2 (SRY-box transcription factor 2)

Papers: Single-cell-resolution transcriptome map of Human, chimpanzee, bonobo, and macaque brains
